# Nonimmune hydrops fetalis

Organism: Homo sapiens
Source: Human Phenotype Ontology gene annotations

A type of hydrops fetalis in which there is no identifiable circulating antibody to red blood cell antigens .

Genes with this phenotype in their diseases (72):
- ADA2 (adenosine deaminase 2): Diamond-Blackfan anemia (ORPHA:124, very rare)
- ALG1 (ALG1 chitobiosyldiphosphodolichol beta-mannosyltransferase): ALG1-congenital disorder of glycosylation (OMIM:608540, 1/1)
- ALPK3 (alpha kinase 3): cardiomyopathy, familial hypertrophic 27 (OMIM:618052, 3/13)
- CALCRL (calcitonin receptor like receptor): lymphatic malformation 8 (OMIM:618773, 2/2)
- CARS2 (cysteinyl-tRNA synthetase 2, mitochondrial): Combined oxidative phosphorylation defect type 27 (ORPHA:477774, occasional)
- CCBE1 (collagen and calcium binding EGF domains 1): Hennekam lymphangiectasia-lymphedema syndrome 1 (OMIM:235510, 1/7)
- COL1A1 (collagen type I alpha 1 chain): osteogenesis imperfecta type 2 (OMIM:166210)
- COL1A2 (collagen type I alpha 2 chain): osteogenesis imperfecta type 2 (OMIM:166210)
- CRLS1 (cardiolipin synthase 1): combined oxidative phosphorylation deficiency 57 (OMIM:620167, 1/4)
- CTSA (cathepsin A): galactosialidosis (OMIM:256540)
- DST (dystonin): lethal congenital contracture syndrome 12 (OMIM:621511, 1/3)
- EPHB4 (EPH receptor B4): lymphatic malformation 7 (OMIM:617300, 6/11)
- FLT4 (fms related receptor tyrosine kinase 4): lymphatic malformation 1 (OMIM:153100, very rare)
- FOXC2 (forkhead box C2): lymphedema-distichiasis syndrome (OMIM:153400, 2/43)
- FOXF1 (forkhead box F1): alveolar capillary dysplasia with misalignment of pulmonary veins (OMIM:265380, 2/37)
- GAA (alpha glucosidase): glycogen storage disease II (OMIM:232300, 11/11)
- GATA1 (GATA binding protein 1): Diamond-Blackfan anemia (ORPHA:124, very rare); Congenital erythropoietic porphyria (ORPHA:79277, frequent)
- GATB (glutamyl-tRNA amidotransferase subunit B): combined oxidative phosphorylation deficiency 41 (OMIM:618838, 3/9)
- GATC (glutamyl-tRNA amidotransferase subunit C): combined oxidative phosphorylation deficiency 42 (OMIM:618839, 3/9)
- GBA1 (glucosylceramidase beta 1): Fetal Gaucher disease (ORPHA:85212, occasional); Gaucher disease perinatal lethal (OMIM:608013, 1/1); Gaucher disease type 2 (ORPHA:77260, occasional)
- GRIP1 (glutamate receptor interacting protein 1): Fraser syndrome 3 (OMIM:617667, 1/3)
- HEATR3 (HEAT repeat containing 3): Diamond-Blackfan anemia (ORPHA:124, very rare)
- LARS2 (leucyl-tRNA synthetase 2, mitochondrial): hydrops-lactic acidosis-sideroblastic anemia-multisystemic failure syndrome (OMIM:617021, 1/1)
- LBR (lamin B receptor): Greenberg dysplasia (OMIM:215140, 2/2)
- LZTR1 (leucine zipper like post translational regulator 1): Noonan syndrome 2 (OMIM:605275, 2/24)
- MCM10 (minichromosome maintenance 10 replication initiation factor): immunodeficiency 80 with or without congenital cardiomyopathy (OMIM:619313, 3/3)
- MDFIC (MyoD family inhibitor domain containing): lymphatic malformation 12 (OMIM:620014, 5/7)
- MUSK (muscle associated receptor tyrosine kinase): fetal akinesia deformation sequence 1 (OMIM:208150, 1/6)
- NDUFB10 (NADH:ubiquinone oxidoreductase subunit B10): mitochondrial complex 1 deficiency, nuclear type 35 (OMIM:619003, 1/1)
- NEK8 (NIMA related kinase 8): Renal-hepatic-pancreatic dysplasia (ORPHA:294415, occasional)
- NEXN (nexilin F-actin binding protein): autosomal recessive dilated cardiomyopathy 2M (OMIM:621261, 2/2)
- NPHP3 (nephrocystin 3): Renal-hepatic-pancreatic dysplasia (ORPHA:294415, occasional)
- NR1H4 (nuclear receptor subfamily 1 group H member 4): cholestasis, progressive familial intrahepatic, 5 (OMIM:617049, 1/4)
- PIEZO1 (piezo type mechanosensitive ion channel component 1 (Er blood group)): lymphatic malformation 6 (OMIM:616843)
- PKLR (pyruvate kinase L/R): pyruvate kinase deficiency of red cells (OMIM:266200, occasional)
- PMM2 (phosphomannomutase 2): PMM2-congenital disorder of glycosylation (OMIM:212065)
- PPP3CA (protein phosphatase 3 catalytic subunit alpha): arthrogryposis, cleft palate, craniosynostosis, and impaired intellectual development (OMIM:618265, 1/2)
- QRSL1 (glutaminyl-tRNA amidotransferase subunit QRSL1): combined oxidative phosphorylation deficiency 40 (OMIM:618835, 3/9)
- RPL11 (ribosomal protein L11): Diamond-Blackfan anemia (ORPHA:124, very rare)
- RPL15 (ribosomal protein L15): Diamond-Blackfan anemia (ORPHA:124, very rare)
- RPL18 (ribosomal protein L18): Diamond-Blackfan anemia (ORPHA:124, very rare)
- RPL26 (ribosomal protein L26): Diamond-Blackfan anemia (ORPHA:124, very rare)
- RPL27 (ribosomal protein L27): Diamond-Blackfan anemia (ORPHA:124, very rare)
- RPL31 (ribosomal protein L31): Diamond-Blackfan anemia (ORPHA:124, very rare)
- RPL35 (ribosomal protein L35): Diamond-Blackfan anemia (ORPHA:124, very rare)
- RPL35A (ribosomal protein L35a): Diamond-Blackfan anemia (ORPHA:124, very rare)
- RPL5 (ribosomal protein L5): Diamond-Blackfan anemia (ORPHA:124, very rare)
- RPL8 (ribosomal protein L8): Diamond-Blackfan anemia (ORPHA:124, very rare)
- RPL9 (ribosomal protein L9): Diamond-Blackfan anemia (ORPHA:124, very rare)
- RPS10 (ribosomal protein S10): Diamond-Blackfan anemia (ORPHA:124, very rare)
- RPS15A (ribosomal protein S15a): Diamond-Blackfan anemia (ORPHA:124, very rare)
- RPS17 (ribosomal protein S17): Diamond-Blackfan anemia (ORPHA:124, very rare)
- RPS19 (ribosomal protein S19): Diamond-Blackfan anemia (ORPHA:124, very rare)
- RPS20 (ribosomal protein S20): Diamond-Blackfan anemia (ORPHA:124, very rare)
- RPS24 (ribosomal protein S24): Diamond-Blackfan anemia (ORPHA:124, very rare)
- RPS26 (ribosomal protein S26): Diamond-Blackfan anemia (ORPHA:124, very rare)
- RPS27 (ribosomal protein S27): Diamond-Blackfan anemia (ORPHA:124, very rare)
- RPS28 (ribosomal protein S28): Diamond-Blackfan anemia (ORPHA:124, very rare)
- RPS29 (ribosomal protein S29): Diamond-Blackfan anemia (ORPHA:124, very rare)
- RPS6KC1 (ribosomal protein S6 kinase C1): neurodevelopmental disorder with spasticity, thin corpus callosum, and decreased brain white matter (OMIM:621460, 1/1)
- RPS7 (ribosomal protein S7): Diamond-Blackfan anemia (ORPHA:124, very rare)
- RRAGC (Ras related GTP binding C): Long-Olsen-Distelmaier syndrome (OMIM:620609, 2/4)
- SCN4A (sodium voltage-gated channel alpha subunit 4): congenital myopathy 22B (OMIM:620369, 4/10)
- SCN5A (sodium voltage-gated channel alpha subunit 5): long QT syndrome 3 (OMIM:603830, 1/1)
- SLC35D1 (solute carrier family 35 member D1): schneckenbecken dysplasia (OMIM:269250, 2/2)
- SOX18 (SRY-box transcription factor 18): hypotrichosis-lymphedema-telangiectasia-renal defect syndrome (OMIM:137940, 1/5); hypotrichosis-lymphedema-telangiectasia syndrome (OMIM:607823, 1/5)
- THOC2 (THO complex subunit 2): arthrogryposis multiplex congenita-7, X-linked (OMIM:301127, 1/1)
- THSD1 (thrombospondin type 1 domain containing 1): lymphatic malformation 13 (OMIM:620244, 5/5)
- TSR2 (TSR2 ribosome maturation factor): Diamond-Blackfan anemia (ORPHA:124, very rare)
- UROD (uroporphyrinogen decarboxylase): Hepatoerythropoietic porphyria (ORPHA:95159, frequent)
- UROS (uroporphyrinogen III synthase): Congenital erythropoietic porphyria (ORPHA:79277, frequent)
- YWHAZ (tyrosine 3-monooxygenase/tryptophan 5-monooxygenase activation protein zeta): Popov-Chang syndrome (OMIM:618428, 1/1)

Identifier: HP:0001790
Synonyms: Hydrops fetalis, non-immune; Hydrops fetalis, nonimmune; Non-immune fetal hydrops; Non-immune foetal hydrops; Nonimmune hydrops
Parent terms: is a Hydrops fetalis
